Disease: Brugada syndrome 5
Species: Mus musculus
Database: Alliance of Genome Resources disease annotations
Description: A Brugada syndrome that has material basis in heterozygous mutation in the SCN1B gene on chromosome 19q13.
Identifier: DOID:0110222
Synonyms: BRGDA5
Parent terms: is a Brugada syndrome
Evidence codes: IEA electronic annotation

Associated genes (1):
- Scn1b (sodium channel, voltage-gated, type I, beta): implicated via orthology, IEA based on SCN1B (Hsa)
